Organism: Homo sapiens
Source: Enrichr library MAGMA Drugs and Diseases
Set type: genes mapped to variants associated with a trait
Resource: https://github.com/nybell/drugsets/tree/main/DATA/GENESETS

Genes (16):
- ADRA1A (adrenoceptor alpha 1A)
- ADRA1B (adrenoceptor alpha 1B)
- ADRA1D (adrenoceptor alpha 1D)
- EHMT2 (euchromatic histone lysine methyltransferase 2)
- GAA (alpha glucosidase)
- HSD17B10 (hydroxysteroid 17-beta dehydrogenase 10)
- SCN10A (sodium voltage-gated channel alpha subunit 10)
- SCN11A (sodium voltage-gated channel alpha subunit 11)
- SCN1A (sodium voltage-gated channel alpha subunit 1)
- SCN2A (sodium voltage-gated channel alpha subunit 2)
- SCN3A (sodium voltage-gated channel alpha subunit 3)
- SCN4A (sodium voltage-gated channel alpha subunit 4)
- SCN5A (sodium voltage-gated channel alpha subunit 5)
- SCN7A (sodium voltage-gated channel alpha subunit 7)
- SCN8A (sodium voltage-gated channel alpha subunit 8)
- SCN9A (sodium voltage-gated channel alpha subunit 9)

Gene set: Benign Prostatic Hyperplasia BPH
